Gene set: tdp1
Species: Danio rerio
Database: FishEnrichr library GO Biological Process 2018
Set type: genes annotated to a Gene Ontology biological process

Genes (53):
abraxas1, alkbh2, aplf, atm, atr, babam1, babam2, blm, cry5, ddb1, ddb2, exo1, exo5, fan1, fancd2, fen1, gtf2h1, gtf2h2, gtf2h3, gtf2h4, hmga2, hus1, ino80, ints3, mms19,
mre11a, nsmce4a, ogg1, pds5a, pds5b, rad17, rad18, rec8b, recql, rfc2, rfc3, rfc4, rfc5, rmi2, si:ch1073-147h9, slx4, smarcb1a, smg1, trrap, ube2a, ube2al, ube2b, ube2t, uimc1, vcp,
xpa, xpc, zgc:110269
